# PROCHLORPERAZINE

Organism: Homo sapiens
Source: Enrichr library DGIdb Drug Targets 2024
Set type: protein targets of a drug or compound
Resource: https://dgidb.org/

Genes (20):
- EHMT2 (euchromatic histone lysine methyltransferase 2)
- IDH1 (isocitrate dehydrogenase (NADP(+)) 1)
- ATXN2 (ataxin 2)
- TP53 (tumor protein p53)
- GMNN (geminin DNA replication inhibitor)
- CYP2C19 (cytochrome P450 family 2 subfamily C member 19)
- RAPGEF4 (Rap guanine nucleotide exchange factor 4)
- MPHOSPH8 (M-phase phosphoprotein 8)
- DRD1 (dopamine receptor D1)
- CYP2D6 (cytochrome P450 family 2 subfamily D member 6 (gene/pseudogene))
- CYP1A2 (cytochrome P450 family 1 subfamily A member 2)
- HTR2A (5-hydroxytryptamine receptor 2A)
- CYP2C9 (cytochrome P450 family 2 subfamily C member 9)
- CYP3A4 (cytochrome P450 family 3 subfamily A member 4)
- IL2 (interleukin 2)
- KDM4A (lysine demethylase 4A)
- ADAMTSL4-AS1 (ADAMTSL4 antisense RNA 1)
- DRD2 (dopamine receptor D2)
- BAZ2B (bromodomain adjacent to zinc finger domain 2B)
- CBX1 (chromobox 1)
